5'-3' RNA helicase activity
Canis lupus familiaris, Gene Ontology annotations

Unwinding of an RNA helix in the 5' to 3' direction, driven by ATP hydrolysis.

Identifier: GO:0032574
Synonyms: 5' to 3' RNA helicase activity; ATP-dependent 5' to 3' RNA helicase activity; ATP-dependent 5'-3' RNA helicase activity
Parent terms: is a RNA helicase activity
Aspect: molecular function
Evidence codes: IEA electronic annotation

Genes annotated directly: enables, IEA (4):
- UPF1 (UPF1 RNA helicase and ATPase)
- IGHMBP2 (immunoglobulin mu DNA binding protein 2)
- MOV10 (Mov10 RNA helicase)
- MOV10L1 (Mov10 like RNA helicase 1)
